Organism: Pseudomonas aeruginosa PAO1
Source: Gene Ontology annotations
Aspect: biological process
Evidence codes: IBA biological aspect of ancestor; IEA electronic annotation

Genes annotated directly (1):
- panD (aspartate alpha-decarboxylase): involved in, IEA; IBA

Further genes annotated to more specific terms (4):
alr, dadX, PA2828, PA4715

GO term: alanine biosynthetic process
The chemical reactions and pathways resulting in the formation of alanine, 2-aminopropanoic acid.
Identifier: GO:0006523
Synonyms: alanine anabolism; alanine biosynthesis; alanine formation; alanine synthesis
Parent terms: is a amino acid biosynthetic process; is a carboxylic acid biosynthetic process
Child terms with annotated genes: D-alanine biosynthetic process (4)
